Organism: Arabidopsis thaliana
Source: Plant Cistrome DAP-seq (O'Malley et al. 2016) (part 2 of 3)
Assay: DAP-seq on PCR-amplified, unmethylated leaf genomic DNA
Peaks: 25193
Target rule: peak summit from 1,000 bp upstream to 200 bp downstream of the gene start

Genes with a peak near their start, continued:
AT3G07090, AT3G07150, AT3G07250, AT3G07260, AT3G07310, AT3G07350, AT3G07400, AT3G07540, AT3G07565, AT3G07580, AT3G07690, AT3G07700, AT3G07710, AT3G07720, AT3G07790, AT3G07920, AT3G07930, AT3G08000, AT3G08030, AT3G08530, AT3G08570, AT3G08680, AT3G08750, AT3G08920, AT3G08990,
AT3G09030, AT3G09040, AT3G09050, AT3G09100, AT3G09140, AT3G09340, AT3G09360, AT3G09380, AT3G09480, AT3G09500, AT3G09510, AT3G09570, AT3G09580, AT3G09585, AT3G09590, AT3G09620, AT3G09830, AT3G09870, AT3G09960, AT3G09975, AT3G10030, AT3G10035, AT3G10195, AT3G10200, AT3G10210,
AT3G10250, AT3G10320, AT3G10415, AT3G10440, AT3G10580, AT3G10750, AT3G10815, AT3G10820, AT3G10860, AT3G10910, AT3G10912, AT3G11150, AT3G11165, AT3G11230, AT3G11285, AT3G11310, AT3G11320, AT3G11325, AT3G11405, AT3G11470, AT3G11490, AT3G11591, AT3G11630, AT3G11690, AT3G11770,
AT3G11780, AT3G11880, AT3G12100, AT3G12180, AT3G12345, AT3G12350, AT3G12370, AT3G12430, AT3G12502, AT3G12590, AT3G12640, AT3G12730, AT3G12775, AT3G12850, AT3G12860, AT3G12880, AT3G12940, AT3G12977, AT3G13030, AT3G13120, AT3G13130, AT3G13150, AT3G13160, AT3G13175, AT3G13223,
AT3G13224, AT3G13277, AT3G13310, AT3G13430, AT3G13525, AT3G13600, AT3G13672, AT3G13680, AT3G13700, AT3G13820, AT3G13857, AT3G13898, AT3G13950, AT3G14030, AT3G14067, AT3G14120, AT3G14170, AT3G14172, AT3G14200, AT3G14205, AT3G14260, AT3G14280, AT3G14330, AT3G14340, AT3G14390,
AT3G14560, AT3G14580, AT3G14670, AT3G14700, AT3G14710, AT3G14730, AT3G14830, AT3G14870, AT3G14890, AT3G14910, AT3G15040, AT3G15070, AT3G15080, AT3G15090, AT3G15115, AT3G15120, AT3G15250, AT3G15260, AT3G15280, AT3G15300, AT3G15350, AT3G15358, AT3G15395, AT3G15420, AT3G15430,
AT3G15490, AT3G15530, AT3G15578, AT3G15630, AT3G15640, AT3G15650, AT3G15690, AT3G15710, AT3G15740, AT3G15780, AT3G15800, AT3G15860, AT3G15870, AT3G15909, AT3G15930, AT3G15970, AT3G16040, AT3G16200, AT3G16510, AT3G16560, AT3G16590, AT3G16610, AT3G16712, AT3G16740, AT3G16750,
AT3G16760, AT3G16780, AT3G16800, AT3G16840, AT3G16851, AT3G16930, AT3G17100, AT3G17120, AT3G17155, AT3G17230, AT3G17370, AT3G17380, AT3G17410, AT3G17460, AT3G17540, AT3G17670, AT3G17712, AT3G17900, AT3G17920, AT3G17998, AT3G18210, AT3G18215, AT3G18310, AT3G18350, AT3G18560,
AT3G18580, AT3G18600, AT3G18773, AT3G18840, AT3G18870, AT3G18880, AT3G18952, AT3G18957, AT3G18960, AT3G19030, AT3G19035, AT3G19230, AT3G19240, AT3G19300, AT3G19310, AT3G19460, AT3G19550, AT3G19610, AT3G19650, AT3G19780, AT3G19850, AT3G19910, AT3G19970, AT3G20180, AT3G20230,
AT3G20280, AT3G20300, AT3G20340, AT3G20362, AT3G20365, AT3G20380, AT3G20490, AT3G20530, AT3G20555, AT3G20557, AT3G20620, AT3G20820, AT3G20900, AT3G20978, AT3G20980, AT3G21000, AT3G21100, AT3G21295, AT3G21360, AT3G21371, AT3G21380, AT3G21390, AT3G21400, AT3G21460, AT3G21470,
AT3G21540, AT3G21600, AT3G21620, AT3G21710, AT3G21790, AT3G21910, AT3G22030, AT3G22040, AT3G22050, AT3G22080, AT3G22142, AT3G22160, AT3G22210, AT3G22250, AT3G22350, AT3G22421, AT3G22470, AT3G22570, AT3G22580, AT3G22660, AT3G22670, AT3G22750, AT3G22845, AT3G22850, AT3G22961,
AT3G22968, AT3G22970, AT3G22980, AT3G23170, AT3G23245, AT3G23330, AT3G23350, AT3G23390, AT3G23510, AT3G23600, AT3G23620, AT3G23700, AT3G23900, AT3G23950, AT3G24000, AT3G24020, AT3G24180, AT3G24230, AT3G24332, AT3G24490, AT3G24513, AT3G24517, AT3G24530, AT3G24542, AT3G24570,
AT3G24580, AT3G24710, AT3G24715, AT3G24730, AT3G24750, AT3G24820, AT3G24830, AT3G24850, AT3G24929, AT3G25011, AT3G25013, AT3G25030, AT3G25099, AT3G25120, AT3G25130, AT3G25200, AT3G25210, AT3G25233, AT3G25240, AT3G25290, AT3G25400, AT3G25545, AT3G25720, AT3G25790, AT3G25880,
AT3G25930, AT3G25940, AT3G25970, AT3G26010, AT3G26040, AT3G26350, AT3G26370, AT3G26440, AT3G26539, AT3G26580, AT3G26612, AT3G26630, AT3G26700, AT3G26730, AT3G26750, AT3G26760, AT3G27100, AT3G27140, AT3G27150, AT3G27220, AT3G27230, AT3G27270, AT3G27390, AT3G27400, AT3G27550,
AT3G27555, AT3G27570, AT3G27600, AT3G27860, AT3G27880, AT3G27900, AT3G27910, AT3G27968, AT3G27970, AT3G28040, AT3G28155, AT3G28190, AT3G28260, AT3G28430, AT3G28510, AT3G28550, AT3G28620, AT3G28690, AT3G28870, AT3G28956, AT3G28958, AT3G28960, AT3G29010, AT3G29034, AT3G29075,
AT3G29130, AT3G29140, AT3G29270, AT3G29300, AT3G29375, AT3G29680, AT3G29740, AT3G29830, AT3G30160, AT3G30230, AT3G30320, AT3G30730, AT3G30769, AT3G30820, AT3G30841, AT3G31051, AT3G32904, AT3G32960, AT3G41761, AT3G42148, AT3G42150, AT3G42390, AT3G42550, AT3G42786, AT3G42950,
AT3G43110, AT3G43250, AT3G43432, AT3G43580, AT3G43623, AT3G43750, AT3G43890, AT3G43910, AT3G43990, AT3G44006, AT3G44070, AT3G44090, AT3G44220, AT3G44261, AT3G44280, AT3G44400, AT3G44510, AT3G44570, AT3G44630, AT3G44713, AT3G44755, AT3G44810, AT3G44820, AT3G44830, AT3G44840,
AT3G45090, AT3G45180, AT3G45210, AT3G45242, AT3G45245, AT3G45285, AT3G45400, AT3G45440, AT3G45490, AT3G45540, AT3G45555, AT3G45638, AT3G45660, AT3G45710, AT3G45851, AT3G45900, AT3G45910, AT3G45950, AT3G45955, AT3G46020, AT3G46070, AT3G46220, AT3G46340, AT3G46540, AT3G46600,
AT3G46630, AT3G46650, AT3G46658, AT3G46666, AT3G46750, AT3G46840, AT3G46850, AT3G46875, AT3G46880, AT3G46920, AT3G46930, AT3G46950, AT3G46990, AT3G47010, AT3G47070, AT3G47110, AT3G47120, AT3G47130, AT3G47170, AT3G47200, AT3G47210, AT3G47480, AT3G47490, AT3G47560, AT3G47570,
AT3G47660, AT3G47670, AT3G47675, AT3G47830, AT3G47836, AT3G47980, AT3G48030, AT3G48060, AT3G48230, AT3G48275, AT3G48440, AT3G48460, AT3G48570, AT3G48710, AT3G48800, AT3G48810, AT3G48840, AT3G48980, AT3G49055, AT3G49060, AT3G49080, AT3G49100, AT3G49150, AT3G49307, AT3G49320,
AT3G49330, AT3G49480, AT3G49510, AT3G49540, AT3G49550, AT3G49551, AT3G49725, AT3G49740, AT3G49744, AT3G49770, AT3G49790, AT3G49796, AT3G49820, AT3G49900, AT3G49910, AT3G49930, AT3G49950, AT3G49960, AT3G50030, AT3G50170, AT3G50210, AT3G50270, AT3G50290, AT3G50320, AT3G50373,
AT3G50520, AT3G50550, AT3G50620, AT3G50640, AT3G50825, AT3G50845, AT3G50860, AT3G50910, AT3G50940, AT3G51050, AT3G51075, AT3G51120, AT3G51180, AT3G51220, AT3G51238, AT3G51280, AT3G51340, AT3G51410, AT3G51510, AT3G51620, AT3G51632, AT3G51720, AT3G51730, AT3G51930, AT3G51940,
AT3G52030, AT3G52060, AT3G52070, AT3G52155, AT3G52240, AT3G52330, AT3G52390, AT3G52440, AT3G52550, AT3G52565, AT3G52570, AT3G52620, AT3G52690, AT3G52700, AT3G52730, AT3G52748, AT3G52760, AT3G52765, AT3G52860, AT3G52870, AT3G52920, AT3G53010, AT3G53040, AT3G53065, AT3G53220,
AT3G53310, AT3G53380, AT3G53390, AT3G53400, AT3G53402, AT3G53440, AT3G53470, AT3G53490, AT3G53560, AT3G53580, AT3G53600, AT3G53611, AT3G53630, AT3G53740, AT3G53810, AT3G53830, AT3G53840, AT3G53890, AT3G53960, AT3G53965, AT3G53990, AT3G54150, AT3G54160, AT3G54440, AT3G54450,
AT3G54470, AT3G54530, AT3G54625, AT3G54800, AT3G54880, AT3G54910, AT3G54930, AT3G55180, AT3G55310, AT3G55350, AT3G55550, AT3G55566, AT3G55700, AT3G55710, AT3G55760, AT3G55795, AT3G55860, AT3G55870, AT3G55960, AT3G56130, AT3G56160, AT3G56180, AT3G56220, AT3G56230, AT3G56250,
AT3G56260, AT3G56310, AT3G56420, AT3G56480, AT3G56590, AT3G56760, AT3G56830, AT3G56880, AT3G56930, AT3G57120, AT3G57157, AT3G57360, AT3G57370, AT3G57480, AT3G57630, AT3G57640, AT3G57680, AT3G57750, AT3G57980, AT3G58080, AT3G58110, AT3G58130, AT3G58193, AT3G58196, AT3G58200,
AT3G58220, AT3G58230, AT3G58240, AT3G58290, AT3G58320, AT3G58330, AT3G58390, AT3G58410, AT3G58430, AT3G58520, AT3G58590, AT3G58600, AT3G58690, AT3G58720, AT3G58760, AT3G58795, AT3G58900, AT3G58920, AT3G58980, AT3G59120, AT3G59160, AT3G59170, AT3G59180, AT3G59190, AT3G59210,
AT3G59270, AT3G59290, AT3G59320, AT3G59500, AT3G59620, AT3G59750, AT3G59845, AT3G59870, AT3G59890, AT3G59910, AT3G59950, AT3G59980, AT3G60070, AT3G60075, AT3G60080, AT3G60260, AT3G60320, AT3G60410, AT3G60470, AT3G60480, AT3G60490, AT3G60540, AT3G60680, AT3G60690, AT3G60910,
AT3G61118, AT3G61310, AT3G61320, AT3G61340, AT3G61389, AT3G61390, AT3G61410, AT3G61678, AT3G61680, AT3G61690, AT3G61763, AT3G61770, AT3G61790, AT3G61962, AT3G62010, AT3G62080, AT3G62110, AT3G62200, AT3G62380, AT3G62422, AT3G62580, AT3G62630, AT3G62640, AT3G62650, AT3G62790,
AT3G62810, AT3G62820, AT3G62850, AT3G62930, AT3G62940, AT3G62960, AT3G62970, AT3G63020, AT3G63040, AT3G63050, AT3G63220, AT3G63230, AT3G63360, AT3G63510, AT3G66654, AT4G00070, AT4G00160, AT4G00238, AT4G00305, AT4G00342, AT4G00350, AT4G00390, AT4G00500, AT4G00520, AT4G00525,
AT4G00560, AT4G00590, AT4G00670, AT4G00695, AT4G00755, AT4G00872, AT4G00880, AT4G00905, AT4G00990, AT4G01040, AT4G01140, AT4G01170, AT4G01210, AT4G01230, AT4G01240, AT4G01328, AT4G01330, AT4G01335, AT4G01355, AT4G01390, AT4G01570, AT4G01600, AT4G01865, AT4G01883, AT4G01930,
AT4G02010, AT4G02180, AT4G02210, AT4G02220, AT4G02610, AT4G02840, AT4G02860, AT4G02900, AT4G03000, AT4G03038, AT4G03040, AT4G03115, AT4G03120, AT4G03130, AT4G03140, AT4G03220, AT4G03230, AT4G03250, AT4G03260, AT4G03380, AT4G03450, AT4G03505, AT4G03570, AT4G03600, AT4G03610,
AT4G03635, AT4G03965, AT4G04077, AT4G04190, AT4G04315, AT4G04360, AT4G04370, AT4G04601, AT4G04690, AT4G04790, AT4G04972, AT4G05091, AT4G05270, AT4G05310, AT4G05430, AT4G05475, AT4G05590, AT4G05631, AT4G06534, AT4G06688, AT4G07408, AT4G07675, AT4G07950, AT4G07965, AT4G07990,
AT4G08028, AT4G08151, AT4G08176, AT4G08210, AT4G08230, AT4G08330, AT4G08540, AT4G08630, AT4G08640, AT4G08670, AT4G08874, AT4G08875, AT4G08960, AT4G09012, AT4G09120, AT4G09190, AT4G09360, AT4G09490, AT4G09520, AT4G09620, AT4G09649, AT4G09770, AT4G09775, AT4G09940, AT4G09950,
AT4G10010, AT4G10070, AT4G10320, AT4G10400, AT4G10465, AT4G10500, AT4G10507, AT4G10540, AT4G10695, AT4G10720, AT4G10730, AT4G10740, AT4G10790, AT4G10800, AT4G10815, AT4G10820, AT4G10870, AT4G10890, AT4G10955, AT4G11030, AT4G11100, AT4G11393, AT4G11430, AT4G11560, AT4G11570,
AT4G11750, AT4G11860, AT4G11990, AT4G12065, AT4G12070, AT4G12090, AT4G12220, AT4G12230, AT4G12405, AT4G12490, AT4G12530, AT4G12545, AT4G12580, AT4G12590, AT4G12600, AT4G12680, AT4G12700, AT4G12790, AT4G12810, AT4G12825, AT4G13030, AT4G13060, AT4G13110, AT4G13190, AT4G13230,
AT4G13370, AT4G13500, AT4G13505, AT4G13575, AT4G13580, AT4G13615, AT4G13690, AT4G13730, AT4G13780, AT4G13840, AT4G13860, AT4G13885, AT4G13955, AT4G13968, AT4G13992, AT4G14020, AT4G14060, AT4G14165, AT4G14170, AT4G14190, AT4G14250, AT4G14251, AT4G14260, AT4G14270, AT4G14276,
AT4G14280, AT4G14290, AT4G14300, AT4G14305, AT4G14350, AT4G14368, AT4G14385, AT4G14390, AT4G14490, AT4G14500, AT4G14530, AT4G14548, AT4G14820, AT4G14920, AT4G15020, AT4G15053, AT4G15160, AT4G15390, AT4G15430, AT4G15563, AT4G15630, AT4G15650, AT4G15660, AT4G15670, AT4G15680,
AT4G15690, AT4G15700, AT4G15715, AT4G15720, AT4G15730, AT4G15740, AT4G15810, AT4G15885, AT4G15890, AT4G15953, AT4G15990, AT4G16000, AT4G16030, AT4G16150, AT4G16230, AT4G16270, AT4G16400, AT4G16430, AT4G16470, AT4G16475, AT4G16530, AT4G16540, AT4G16630, AT4G16640, AT4G16650,
AT4G16660, AT4G16670, AT4G16695, AT4G16710, AT4G16745, AT4G16790, AT4G16807, AT4G16835, AT4G16850, AT4G17000, AT4G17070, AT4G17180, AT4G17350, AT4G17390, AT4G17410, AT4G17430, AT4G17440, AT4G17483, AT4G17505, AT4G17585, AT4G17612, AT4G17620, AT4G17670, AT4G17680, AT4G17718,
AT4G17720, AT4G17790, AT4G17810, AT4G17850, AT4G17960, AT4G17975, AT4G17990, AT4G18080, AT4G18110, AT4G18220, AT4G18310, AT4G18320, AT4G18330, AT4G18372, AT4G18375, AT4G18380, AT4G18440, AT4G18460, AT4G18500, AT4G18520, AT4G18530, AT4G18596, AT4G18725, AT4G18740, AT4G18815,
AT4G18840, AT4G18870, AT4G18930, AT4G18950, AT4G18970, AT4G19010, AT4G19045, AT4G19050, AT4G19110, AT4G19112, AT4G19130, AT4G19160, AT4G19190, AT4G19191, AT4G19390, AT4G19430, AT4G19460, AT4G19500, AT4G19520, AT4G19570, AT4G19620, AT4G19820, AT4G19830, AT4G19880, AT4G19910,
AT4G19930, AT4G20030, AT4G20230, AT4G20290, AT4G20350, AT4G20362, AT4G20700, AT4G20770, AT4G20860, AT4G20880, AT4G20920, AT4G20970, AT4G20980, AT4G21060, AT4G21110, AT4G21215, AT4G21310, AT4G21323, AT4G21366, AT4G21460, AT4G21500, AT4G21520, AT4G21630, AT4G21640, AT4G21705,
AT4G22050, AT4G22190, AT4G22250, AT4G22265, AT4G22280, AT4G22290, AT4G22305, AT4G22440, AT4G22592, AT4G22610, AT4G22840, AT4G22870, AT4G22940, AT4G22960, AT4G22990, AT4G23000, AT4G23271, AT4G23530, AT4G23580, AT4G23620, AT4G23635, AT4G23740, AT4G23760, AT4G23885, AT4G23900,
AT4G23970, AT4G24015, AT4G24060, AT4G24170, AT4G24231, AT4G24430, AT4G24440, AT4G24590, AT4G24780, AT4G24950, AT4G25150, AT4G25160, AT4G25210, AT4G25300, AT4G25410, AT4G25435, AT4G25610, AT4G25620, AT4G25770, AT4G25830, AT4G25870, AT4G25920, AT4G25930, AT4G26005, AT4G26010,
AT4G26095, AT4G26180, AT4G26210, AT4G26280, AT4G26350, AT4G26450, AT4G26620, AT4G26670, AT4G26730, AT4G26790, AT4G26795, AT4G26810, AT4G26820, AT4G26830, AT4G26860, AT4G26870, AT4G26950, AT4G26960, AT4G26980, AT4G27090, AT4G27250, AT4G27415, AT4G27435, AT4G27580, AT4G27640,
AT4G27657, AT4G27700, AT4G27745, AT4G27850, AT4G27875, AT4G28030, AT4G28088, AT4G28140, AT4G28330, AT4G28340, AT4G28350, AT4G28400, AT4G28430, AT4G28440, AT4G28480, AT4G28670, AT4G28703, AT4G28706, AT4G28811, AT4G29070, AT4G29100, AT4G29110, AT4G29120, AT4G29200, AT4G29240,
AT4G29250, AT4G29260, AT4G29310, AT4G29360, AT4G29370, AT4G29390, AT4G29400, AT4G29410, AT4G29490, AT4G29680, AT4G29710, AT4G29790, AT4G29890, AT4G29905, AT4G29950, AT4G29960, AT4G29970, AT4G30020, AT4G30040, AT4G30240, AT4G30260, AT4G30330, AT4G30370, AT4G30490, AT4G30500,
AT4G30600, AT4G30650, AT4G30740, AT4G30780, AT4G30830, AT4G30940, AT4G30975, AT4G31060, AT4G31070, AT4G31110, AT4G31130, AT4G31140, AT4G31240, AT4G31248, AT4G31340, AT4G31355, AT4G31440, AT4G31441, AT4G31450, AT4G31470, AT4G31480, AT4G31520, AT4G31630, AT4G31680, AT4G31760,
AT4G31805, AT4G31880, AT4G31985, AT4G32000, AT4G32030, AT4G32100, AT4G32130, AT4G32265, AT4G32270, AT4G32290, AT4G32330, AT4G32342, AT4G32350, AT4G32375, AT4G32460, AT4G32600, AT4G32700, AT4G32785, AT4G32920, AT4G32950, AT4G33120, AT4G33130, AT4G33140, AT4G33280, AT4G33370,
AT4G33390, AT4G33490, AT4G33540, AT4G33550, AT4G33560, AT4G33625, AT4G33660, AT4G33666, AT4G33700, AT4G33720, AT4G33770, AT4G33900, AT4G33905, AT4G33910, AT4G34090, AT4G34170, AT4G34272, AT4G34310, AT4G34320, AT4G34330, AT4G34360, AT4G34400, AT4G34500, AT4G34550, AT4G34588,
AT4G34630, AT4G34660, AT4G34670, AT4G34750, AT4G34810, AT4G34881, AT4G34950, AT4G35030, AT4G35080, AT4G35110, AT4G35130, AT4G35210, AT4G35263, AT4G35270, AT4G35380, AT4G35500, AT4G35589, AT4G35660, AT4G35690, AT4G35710, AT4G35733, AT4G35750, AT4G35810, AT4G35870, AT4G35880,
AT4G36000, AT4G36140, AT4G36270, AT4G36440, AT4G36560, AT4G36580, AT4G36590, AT4G36640, AT4G36700, AT4G36750, AT4G36808, AT4G36820, AT4G36850, AT4G36945, AT4G37090, AT4G37170, AT4G37175, AT4G37180, AT4G37190, AT4G37220, AT4G37225, AT4G37235, AT4G37250, AT4G37295, AT4G37409,
AT4G37432, AT4G37480, AT4G37510, AT4G37560, AT4G37850, AT4G38020, AT4G38060, AT4G38070, AT4G38120, AT4G38340, AT4G38500, AT4G38700, AT4G38840, AT4G38890, AT4G38900, AT4G38930, AT4G38940, AT4G38980, AT4G39020, AT4G39050, AT4G39110, AT4G39170, AT4G39190, AT4G39290, AT4G39530,
AT4G39630, AT4G39672, AT4G39675, AT4G39680, AT4G39700, AT4G39745, AT4G39780, AT4G39810, AT4G39880, AT4G39925, AT4G39930, AT4G39970, AT4G39986, AT4G40020, AT4G40045, AT59, AT5G01030, AT5G01070, AT5G01090, AT5G01130, AT5G01140, AT5G01175, AT5G01210, AT5G01320, AT5G01365,
AT5G01542, AT5G01650, AT5G01700, AT5G01732, AT5G01750, AT5G01881, AT5G02021, AT5G02060, AT5G02080, AT5G02140, AT5G02170, AT5G02180, AT5G02220, AT5G02420, AT5G02570, AT5G02580, AT5G02610, AT5G02615, AT5G02650, AT5G02740, AT5G02760, AT5G02811, AT5G02850, AT5G02890, AT5G02940,
AT5G02950, AT5G02960, AT5G02970, AT5G02980, AT5G03030, AT5G03050, AT5G03110, AT5G03120, AT5G03250, AT5G03330, AT5G03380, AT5G03390, AT5G03420, AT5G03430, AT5G03435, AT5G03440, AT5G03445, AT5G03480, AT5G03490, AT5G03944, AT5G03995, AT5G04000, AT5G04045, AT5G04047, AT5G04050,
AT5G04070, AT5G04080, AT5G04120, AT5G04270, AT5G04320, AT5G04347, AT5G04350, AT5G04386, AT5G04680, AT5G04690, AT5G04700, AT5G04830, AT5G04840, AT5G04910, AT5G04980, AT5G05050, AT5G05070, AT5G05220, AT5G05230, AT5G05240, AT5G05330, AT5G05365, AT5G05520, AT5G05640, AT5G05750,
AT5G05790, AT5G05795, AT5G05910, AT5G05945, AT5G05960, AT5G05965, AT5G05985, AT5G06125, AT5G06350, AT5G06400, AT5G06440, AT5G06450, AT5G06540, AT5G06560, AT5G06580, AT5G06630, AT5G06670, AT5G06800, AT5G06890, AT5G07020, AT5G07090, AT5G07310, AT5G07322, AT5G07380, AT5G07580,
AT5G07650, AT5G07710, AT5G07740, AT5G07770, AT5G07790, AT5G07910, AT5G07970, AT5G08075, AT5G08250, AT5G08300, AT5G08350, AT5G08391, AT5G08415, AT5G08450, AT5G08520, AT5G08570, AT5G08650, AT5G08660, AT5G08750, AT5G09225, AT5G09240, AT5G09270, AT5G09280, AT5G09290, AT5G09300,
AT5G09345, AT5G09430, AT5G09570, AT5G09620, AT5G09710, AT5G09711, AT5G09890, AT5G09910, AT5G10020, AT5G10070, AT5G10150, AT5G10210, AT5G10340, AT5G10690, AT5G10710, AT5G10730, AT5G10745, AT5G10770, AT5G10800, AT5G10880, AT5G10970, AT5G11020, AT5G11080, AT5G11130, AT5G11140,
AT5G11250, AT5G11290, AT5G11410, AT5G11480, AT5G11490, AT5G11500, AT5G11600, AT5G11620, AT5G11640, AT5G11660, AT5G11680, AT5G11730, AT5G11750, AT5G11850, AT5G11970, AT5G12010, AT5G12040, AT5G12070, AT5G12100, AT5G12150, AT5G12280, AT5G12400, AT5G12940, AT5G12970, AT5G13030,
AT5G13090, AT5G13130, AT5G13200, AT5G13240, AT5G13350, AT5G13410, AT5G13500, AT5G13520, AT5G13660, AT5G13720, AT5G13760, AT5G13770, AT5G14050, AT5G14080, AT5G14210, AT5G14230, AT5G14260, AT5G14330, AT5G14390, AT5G14430, AT5G14480, AT5G14500, AT5G14560, AT5G14602, AT5G14710,
AT5G14770, AT5G14880, AT5G14900, AT5G14910, AT5G14980, AT5G15030, AT5G15040, AT5G15110, AT5G15175, AT5G15180, AT5G15320, AT5G15390, AT5G15660, AT5G15940, AT5G15948, AT5G15950, AT5G16040, AT5G16070, AT5G16090, AT5G16120, AT5G16130, AT5G16300, AT5G16410, AT5G16420, AT5G16430,
AT5G16453, AT5G16460, AT5G16470, AT5G16520, AT5G16590, AT5G16610, AT5G16700, AT5G16740, AT5G16800, AT5G16810, AT5G16870, AT5G16880, AT5G16890, AT5G16940, AT5G16950, AT5G17000, AT5G17262, AT5G17340, AT5G17360, AT5G17440, AT5G17680, AT5G17720, AT5G17740, AT5G17760, AT5G17780,
AT5G17795, AT5G18030, AT5G18190, AT5G18210, AT5G18362, AT5G18470, AT5G18540, AT5G18550, AT5G18590, AT5G18630, AT5G18730, AT5G18750, AT5G18910, AT5G18920, AT5G18940, AT5G18970, AT5G19070, AT5G19095, AT5G19150, AT5G19340, AT5G19350, AT5G19420, AT5G19430, AT5G19480, AT5G19729,
AT5G19730, AT5G19740, AT5G19750, AT5G19800, AT5G19840, AT5G19900, AT5G20030, AT5G20090, AT5G20160, AT5G20170, AT5G20180, AT5G20190, AT5G20310, AT5G20370, AT5G20447, AT5G20580, AT5G20610, AT5G20670, AT5G20790, AT5G20870, AT5G20885, AT5G21020, AT5G21030, AT5G21080, AT5G21090,
AT5G21125, AT5G21130, AT5G21910, AT5G22140, AT5G22150, AT5G22160, AT5G22170, AT5G22210, AT5G22310, AT5G22315, AT5G22390, AT5G22480, AT5G22545, AT5G22560, AT5G22600, AT5G22680, AT5G22690, AT5G22700, AT5G22780, AT5G23170, AT5G23370, AT5G23430, AT5G23460, AT5G23480, AT5G23490,
AT5G23540, AT5G23575, AT5G23590, AT5G23600, AT5G23640, AT5G23650, AT5G23750, AT5G23840, AT5G23850, AT5G23900, AT5G23903, AT5G24050, AT5G24180, AT5G24260, AT5G24316, AT5G24350, AT5G24352, AT5G24460, AT5G24810, AT5G24820, AT5G24879, AT5G25000, AT5G25080, AT5G25230, AT5G25290,
AT5G25300, AT5G25410, AT5G25475, AT5G25530, AT5G25580, AT5G25640, AT5G25750, AT5G25770, AT5G25850, AT5G25920, AT5G25930, AT5G25940, AT5G26010, AT5G26060, AT5G26070, AT5G26114, AT5G26190, AT5G26250, AT5G26280, AT5G26290, AT5G26610, AT5G26622, AT5G26640, AT5G26720, AT5G26730,
AT5G26731, AT5G26800, AT5G26840, AT5G26990, AT5G27110, AT5G27120, AT5G27290, AT5G27300, AT5G27530, AT5G27560, AT5G27606, AT5G27770, AT5G28000, AT5G28150, AT5G28190, AT5G28262, AT5G28300, AT5G28320, AT5G28420, AT5G28442, AT5G28470, AT5G28550, AT5G28730, AT5G28740, AT5G29624,
AT5G32450, AT5G32613, AT5G33370, AT5G33806, AT5G34780, AT5G34829, AT5G35110, AT5G35195, AT5G35200, AT5G35230, AT5G35320, AT5G35380, AT5G35430, AT5G35450, AT5G35475, AT5G35540, AT5G35631, AT5G35640, AT5G35698, AT5G35740, AT5G35950, AT5G35970, AT5G35995, AT5G36000, AT5G36100,
AT5G36190, AT5G36980, AT5G37010, AT5G37030, AT5G37040, AT5G37220, AT5G37270, AT5G37280, AT5G37290, AT5G37380, AT5G37410, AT5G37420, AT5G37430, AT5G37460, AT5G37470, AT5G37550, AT5G37620, AT5G37667, AT5G37670, AT5G37760, AT5G37790, AT5G37870, AT5G37890, AT5G37920, AT5G37960,
AT5G38030, AT5G38155, AT5G38160, AT5G38170, AT5G38180, AT5G38195, AT5G38212, AT5G38390, AT5G38396, AT5G38400, AT5G38490, AT5G38570, AT5G38580, AT5G38640, AT5G38670, AT5G38720, AT5G38730, AT5G38790, AT5G38820, AT5G38890, AT5G38960, AT5G39020, AT5G39030, AT5G39230, AT5G39240,
AT5G39250, AT5G39350, AT5G39380, AT5G39390, AT5G39410, AT5G39430, AT5G39471, AT5G39600, AT5G39865, AT5G39890, AT5G39895, AT5G40020, AT5G40070, AT5G40270, AT5G40310, AT5G40320, AT5G40400, AT5G40470, AT5G40520, AT5G40530, AT5G40670, AT5G40690, AT5G40790, AT5G40810, AT5G40847,
AT5G40855, AT5G40860, AT5G40910, AT5G41110, AT5G41120, AT5G41190, AT5G41250, AT5G41320, AT5G41350, AT5G41380, AT5G41401, AT5G41430, AT5G41440, AT5G41510, AT5G41530, AT5G41550, AT5G41560, AT5G41605, AT5G41612, AT5G41614, AT5G41670, AT5G41675, AT5G41680, AT5G41850, AT5G41860,
AT5G41970, AT5G42060, AT5G42120, AT5G42146, AT5G42150, AT5G42170, AT5G42290, AT5G42430, AT5G42450, AT5G42460, AT5G42470, AT5G42504, AT5G42510, AT5G42560, AT5G42570, AT5G42610, AT5G42655, AT5G42740, AT5G42765, AT5G42770, AT5G42825, AT5G42840, AT5G42860, AT5G43040, AT5G43175,
AT5G43200, AT5G43210, AT5G43211, AT5G43400, AT5G43450, AT5G43455, AT5G43460, AT5G43520, AT5G43590, AT5G43720, AT5G43725, AT5G43730, AT5G43830, AT5G43950, AT5G44040, AT5G44050, AT5G44060, AT5G44065, AT5G44150, AT5G44220, AT5G44300, AT5G44320, AT5G44330, AT5G44345, AT5G44350

Regulon: AT5G45580 binding targets
Family: G2like
Product: Homeodomain-like superfamily protein
GEO sample: GSM1925301
